Transcription factor: SOX10 (SRY-box transcription factor 10)
Species: Homo sapiens
Database: ChEA3 tissue library, colon
Content: genes co-expressed with the factor in samples of this tissue

Co-expressed genes (300):
OC90, OTOL1, RP11-240B13.2, OTOG, S100A1, OTOGL, MIA, COL11A2, COL2A1, PCDHGA3, SALL3, OTOS, PCDHB5, ALOX15, RP11-96L14.8, BRICD5, PLXNA4, TMPRSS5, OTOA, MIA-RAB4B, GAL3ST3, PCDHB2, IGFBP2, COL9A2, SIX2,
COL11A1, OTOP1, FBN3, CLDN9, RLBP1, COL9A1, CMYA5, EYA4, CNMD, SALL2, OR7E101P, TNFRSF19, SORCS1, WFDC2, COXFA4L2, SCG5, SORCS2, GASK1A, TGFB2, RIMBP2, CNGA2, OBSL1, KRTAP21-1, CX3CL1, TMOD1,
PAQR6, PCDHA12, EYA1, CLDN24, PRIMA1, SIX1, PCDHGC3, ITGA7, TMEM100, SPARC, TENM4, NLGN3, SORCS3, GPHA2, CCDC8, FXYD6, MPZ, FAM107A, CHADL, GAS2, WDR86, FAM8A2P, BEX4, PCDHA11, FAM90A14,
ITPKC, HAND2, HSPB6, S100B, ARSI, CPXM1, EMID1, RAB34, PNCK, TRPV4, FAM222A, APOD, COL9A3, CFC1B, RASL12, PRYP6, SMOC2, DEPP1, PIRT, CTHRC1, NFATC4, CNTN3, TLE2, TUSC3, HMX2,
RHOB, RRAD, AJAP1, PCDHGB4, SSC5D, MED15P8, ADCY5, FBXO2, OPCML, SMOC1, RP11-983G14.2, LRRTM3, GFRA3, PLD3, ARNT2, LIMS2, MATN3, LGI4, DTX3, PCDHB15, OBSCN, FHL5, ULK1, ZNF853, NRBF2P1,
ACSS3, NGB, CPXM2, COL27A1, SOD3, C11orf96, HSPB7, SH3BGR, C16orf89, KLHDC8B, RP11-434D2.8, IRX1, LCE2D, GEMIN8P3, AOC3, CORO6, SOBP, DMPK, CLK3P2, OR7E103P, ITIH5, ZNF219, CFAP410, GNG5P3, CEBPD,
GNG5B, OR4Q1P, BCRP7, GADD45B, KRTAP10-11, ADAM33, ADHFE1, OLFML2A, TMEM200B, CERS4, RAP2CP1, CHRDL1, RP11-541E12.1, KLF9, RP11-420K14.1, EGR1, LDB3, GS1-383H3.6, SUPT20HL2, MN1, JUNB, IER2, MEIS1, HAPLN2, ABHD17AP6,
NF1P11, MYOC, AC073069.2, RP11-74K11.1, RP11-275A14.1, SNRPN, PRELP, RPL37AP1, RP11-560B16.5, JPH2, AC037459.4, GPX3, ATP1A2, TMEM200C, SPMAP2L, LTBP3, SDR42E2, KIF1A, ZNF528, HIGD2B, MEIS3P2, RPSAP33, TSPAN11, AC008753.3, CYYR1,
RP11-209A2.1, CLDN5, MFAP4, EMILIN1, NKAPL, MYL9, SDC3, RP11-1060J15.3, CDC42EP4, TMEM8B, SPARCL1, EIF4BP9, DEMA1, PCDHB12, COL8A2, SRF, DNAJB5, HPSE2, U91328.2, LCN6, TAGLN, FBXW4, ITIH6, MGP, MAFB,
DUSP1, GAS1, PHC1, AC005014.5, CDH19, PMS2P2, JUND, AEBP1, RNF10, RP5-984P4.1, KCNH2, ANGPTL2, CNR1, ARHGEF17, C16orf86, AC138969.4, ZNF235, POPDC2, LRIG1, ADRB2, PRRT1, RBM14-RBM4, CHST9, HLX, HNRNPA1P36,
TAFA5, CLSTN3, CRY2, RPL31P40, PHOX2B, NR4A1, SPPL3, JUN, MXRA8, MRGPRF, LTBP4, CLDN6, SMTN, RBPMS, DMRT3, OR7E4P, CIMIP2B, RERG, RP11-195F19.5, AHDC1, PROCA1, TCEAL2, MDGA1, ZNF324B, TOB2,
TSHZ3, CRYAB, NDN, SERPINF1, IL17RC, RP11-97C18.1, NKX2-3, SOX8, RFESD, IL17RD, RP11-211N8.3, SDK1, RP1-313L4.4, CSRNP2, UBE2F-SCLY, COL6A2, AQP1, RSPO3, LDHAL6EP, RP11-290H9.2, NUCB1, EFEMP2, SEMA4C, TNS2, FAR2P3
